# ORAI1

Organism: Homo sapiens
Source: miEAA, miRTarBase mature

microRNAs (16):
- hsa-miR-186-5p
- hsa-miR-6505-3p
- hsa-miR-106b-5p
- hsa-miR-20a-5p
- hsa-miR-519d-3p
- hsa-miR-20b-5p
- hsa-miR-4744
- hsa-miR-93-5p
- hsa-miR-7161-5p
- hsa-miR-548u
- hsa-miR-4668-5p
- hsa-miR-17-5p
- hsa-miR-4799-5p
- hsa-miR-8087
- hsa-miR-4509
- hsa-miR-3133
